Common ventricle
Homo sapiens, DisGeNET, all sources

UMLS: C0152424
Class: Congenital Abnormality

Score 0.1 to 0.3 (4):
- GDF1 (growth differentiation factor 1)
- SIX3 (SIX homeobox 3)
- NSDHL (NAD(P) dependent 3-beta-hydroxysteroid dehydrogenase NSDHL)
- STRA6 (signaling receptor and transporter of retinol STRA6)

Score below 0.1, mostly text-mined (18):
C20orf181 APOE DNASE1 EDN1 FGF10 IL16 PLOD2 REN RFX4 SOAT1 PDE5A RBM14 KANK2 CACYBP CHDH TP53INP1 TSACC RBM14-RBM4
